# regulation of prostatic bud formation

Organism: Mus musculus
Source: Gene Ontology annotations
Aspect: biological process
Evidence codes: IDA direct assay; IGI genetic interaction; IMP mutant phenotype

Any process that modulates the rate, frequency, or extent of prostatic bud formation, the morphogenetic process in which a region of the fetal urogenital sinus epithelium is specified to become the prostate, resulting in prostate bud outgrowth.

Genes annotated directly (2):
- Ar (androgen receptor): acts upstream of or within, IGI with Fgf10 PMID:12941620
- Shh (sonic hedgehog signaling molecule): acts upstream of or within, IMP (regulates prostatic bud formation) PMID:12221011; IDA PMID:18393306

Further genes annotated to more specific terms (4):
Bmp4, Bmp7, Sulf1, Wnt5a

Identifier: GO:0060685
Parent terms: is a regulation of animal organ formation; is a regulation of morphogenesis of a branching structure; is a regulation of morphogenesis of an epithelium; is a regulation of reproductive process
Regulates: regulates prostatic bud formation
Child terms with annotated genes: prostate induction (1); negative regulation of prostatic bud formation (4)
